Signature: Pancreas_Tan03_30genes_UnderExpressed
Species: Homo sapiens
Database: GeneSigDB
Description: Table 2. Under-expressed genes in pancreas carcinoma
Tissue: Pancreas
Study organism: Human
Platform: Custom cDNA Array
Source paper: PMID 12679940, Table21

Genes (26):
- CANX (calnexin)
- AC011357.1
- P4HB (prolyl 4-hydroxylase subunit beta)
- NTRK1 (neurotrophic receptor tyrosine kinase 1)
- SEPTIN2 (septin 2)
- BTG2 (BTG anti-proliferation factor 2)
- TKT (transketolase)
- KHK (ketohexokinase)
- GMNN (geminin DNA replication inhibitor)
- EEF1D (eukaryotic translation elongation factor 1 delta)
- MCM6 (minichromosome maintenance complex component 6)
- ARCN1 (archain 1 coat protein complex I subunit delta)
- PMM1 (phosphomannomutase 1)
- AHCY (adenosylhomocysteinase)
- SLC25A4 (solute carrier family 25 member 4)
- ABCB7 (ATP binding cassette subfamily B member 7)
- RGS2 (regulator of G protein signaling 2)
- GATM (glycine amidinotransferase)
- RNPS1 (RNA binding protein with serine rich domain 1)
- EXOSC9 (exosome component 9)
- PIK3C2B (phosphatidylinositol-4-phosphate 3-kinase catalytic subunit type 2 beta)
- PDCD4 (programmed cell death 4)
- ACTL6A (actin like 6A)
- PABPC4 (poly(A) binding protein cytoplasmic 4)
- RBMX (RNA binding motif protein X-linked)
- LDHB (lactate dehydrogenase B)
